# agammaglobulinemia 5

Organism: Xenopus laevis
Source: Alliance of Genome Resources disease annotations
Evidence codes: IEA electronic annotation

An agammaglobulinemia that has material basis in heterozygous mutation in the LRRC8A gene on chromosome 9q34.

Associated genes (2):
- lrrc8a.L (leucine rich repeat containing 8 VRAC subunit A L homeolog): implicated via orthology, IEA based on LRRC8A (Hsa)
- lrrc8a.S (leucine rich repeat containing 8 VRAC subunit A S homeolog): implicated via orthology, IEA based on LRRC8A (Hsa)

Identifier: DOID:0080588
Synonyms: AGM5; autosomal dominant agammaglobulinemia 5; autosomal dominant agammaglobulinemia due to LRRC8A defect
Parent terms: is a autosomal dominant disease; is a agammaglobulinemia
